cell migration involved in gastrulation
Mus musculus, Gene Ontology annotations

The migration of individual cells within the blastocyst to help establish the multi-layered body plan of the organism (gastrulation). For example, the migration of cells from the surface to the interior of the embryo (ingression).

Identifier: GO:0042074
Parent terms: is a ameboidal-type cell migration; part of gastrulation
Child terms with annotated genes: mesoderm migration involved in gastrulation (3); ingression involved in gastrulation with mouth forming second (1); cell migration involved in mesendoderm migration (2)
Aspect: biological process
Evidence codes: IDA direct assay; IEA electronic annotation; IGI genetic interaction; IMP mutant phenotype; ISO sequence orthology; ISS sequence or structural similarity

Genes annotated directly (12):
- Amot (angiomotin): acts upstream of or within, IMP (occurs in embryo endoderm) PMID:12676095
- Cer1 (cerberus 1, DAN family BMP antagonist): acts upstream of or within, IGI with Lefty1 (occurs in primitive streak) PMID:15004567
- Gpc3 (glypican 3): involved in, ISS
- Lefty1 (left right determination factor 1): acts upstream of or within, IGI with Cer1 (occurs in primitive streak) PMID:15004567
- Lrp5 (low density lipoprotein receptor-related protein 5): acts upstream of or within, IGI with Lrp6 (occurs in primitive streak; results in movement of mesodermal cell) PMID:15142971 | involved in, IEA
- Lrp6 (low density lipoprotein receptor-related protein 6): acts upstream of or within, IGI with Lrp5 (occurs in primitive streak; results in movement of mesodermal cell) PMID:15142971 | involved in, IEA
- Megf8 (multiple EGF-like-domains 8): involved in, IEA; ISO
- Mixl1 (Mix paired-like homeobox): acts upstream of or within, IMP (occurs in definitive endoderm; results in movement of endodermal cell) PMID:17151016
- Nckap1 (NCK-associated protein 1): acts upstream of or within, IMP (occurs in embryo) PMID:16831833; IMP (occurs in embryo endoderm) PMID:16831833
- Nodal (nodal growth differentiation factor): acts upstream of or within, IDA (occurs in embryo) PMID:15004567
- Ric8a (RIC8 guanine nucleotide exchange factor A): acts upstream of or within, IMP (occurs in embryo) PMID:21069829
- Sox17 (SRY (sex determining region Y)-box 17): acts upstream of or within, IMP PMID:21146513

Further genes annotated to more specific terms (5):
Apela, Crb2, Epb41l5, Fgf8, T
